Gene set: 15817677-TableS2a
Species: Homo sapiens
Database: Harmonizome dataset GeneSigDB Published Gene Signatures
Study: PMID:15817677
Link: http://genesigdb.org/genesigdb/signaturedetail.jsp?signatureId=15817677-TableS2a
Set type: PubMedID
Association: gene-PubMedID associations by PubMedID of publication reporting gene signature
Measurement: association by data aggregation

Genes (47):
- ADORA2A (adenosine A2a receptor)
- ARFRP1 (ARF related protein 1)
- BCL6 (BCL6 transcription repressor)
- BMI1 (BMI1 proto-oncogene, polycomb ring finger)
- CACNA1A (calcium voltage-gated channel subunit alpha1 A)
- CAPZA2 (capping actin protein of muscle Z-line subunit alpha 2)
- CBFA2T3 (CBFA2/RUNX1 partner transcriptional co-repressor 3)
- CDKN2D (cyclin dependent kinase inhibitor 2D)
- CLIC4 (CLIC family member 4)
- CTDSP2 (CTD small phosphatase 2)
- DENND4B (DENN domain containing 4B)
- DGKG (diacylglycerol kinase gamma)
- DUSP7 (dual specificity phosphatase 7)
- EFR3A (EFR3 homolog A)
- EGR3 (early growth response 3)
- EMP3 (epithelial membrane protein 3 (MAM blood group))
- FGL2 (fibrinogen like 2)
- FOXO4 (forkhead box O4)
- GABBR1 (gamma-aminobutyric acid type B receptor subunit 1)
- HLA-F (major histocompatibility complex, class I, F)
- HNRNPA3 (heterogeneous nuclear ribonucleoprotein A3)
- ID3 (inhibitor of DNA binding 3)
- ING1 (inhibitor of growth family member 1)
- JAK2 (Janus kinase 2)
- MNT (MAX network transcriptional repressor)
- MTSS1 (MTSS I-BAR domain containing 1)
- MXI1 (MAX interactor 1, dimerization protein)
- N4BP2L1 (NEDD4 binding protein 2 like 1)
- NCF4 (neutrophil cytosolic factor 4)
- NPC2 (NPC intracellular cholesterol transporter 2)
- NPTN (neuroplastin)
- PIP5K1B (phosphatidylinositol-4-phosphate 5-kinase type 1 beta)
- PLAGL1 (PLAG1 like zinc finger 1)
- RAB31 (RAB31, member RAS oncogene family)
- RAB6A (RAB6A, member RAS oncogene family)
- RHOC (ras homolog family member C)
- RUNX1 (RUNX family transcription factor 1)
- SAP18 (Sin3A associated protein 18)
- SCRN1 (secernin 1)
- SNU13 (small nuclear ribonucleoprotein 13)
- SPEN (spen family transcriptional repressor)
- SRSF2 (serine and arginine rich splicing factor 2)
- SUN1 (Sad1 and UNC84 domain containing 1)
- TBL1X (transducin beta like 1 X-linked)
- TLR1 (toll like receptor 1)
- TUBA1A (tubulin alpha 1a)
- YIF1A (Yip1 interacting factor homolog A, membrane trafficking protein)
